# NONMMUG013988

Organism: Mus musculus
Source: miEAA, NPInter mature

microRNAs (3):
- mmu-miR-1928
- mmu-miR-335-5p
- mmu-miR-760-3p
